# ZEB2

Organism: Homo sapiens
Source: Harmonizome dataset Pathway Commons Protein-Protein Interactions
Set type: interacting protein
Association: protein-protein associations from low-throughput or high-throughput protein-protein interaction data
Measurement: association by data aggregation

zinc finger E-box binding homeobox 2. The protein encoded by this gene is a member of the Zfh1 family of 2-handed zinc finger/homeodomain proteins. It is located in the nucleus and functions as a DNA-binding transcriptional repressor that interacts with activated SMADs. Mutations in this gene are associated with Hirschsprung disease/Mowat-Wilson syndrome. Alternatively spliced transcript variants have been found for this gene.[provided by RefSeq, Jan 2010] (NCBI Entrez Gene Database, 9839)

Genes (24):
SMAD5, CTBP2, SMAD2, RBBP7, SCHIP1, CTBP1, APP, RBBP4, MTA1, UBC, HDAC4, HDAC2, SMAD1, UBE2I, HDAC1, SOX2, CBX4, SUMO1, MTA2, CEBPA, COPS6, SMAD3, SMAD9, ELAVL1

Link: http://www.ncbi.nlm.nih.gov/gene/9839
